NR2E3 (Homo sapiens): relations recorded in curated interaction databases

NR2E3 interacts with BCL11A (BioGRID) [PMID 23975195]; CDK9 (HPRD) [PMID 17255935]; CPQ (HPRD) [PMID 12655004]; CRX (BioGRID/HPRD) [PMID 15689355, 25703721]; DDI1 (BioGRID) [PMID 33961781]; DEDD2 (IntAct/BioGRID) [PMID 20211142]; DHX30 (HPRD) [PMID 17255935]; E2F4 (HPRD) [PMID 17255935]; ELAVL2 (IntAct/BioGRID) [PMID 20211142]; HDAC1 (HPRD) [PMID 17255935]; HDAC3 (HPRD) [PMID 17255935]; HOXC13 (IntAct/BioGRID) [PMID 20211142]; IRF9 (IntAct/BioGRID) [PMID 20211142]; MYBBP1A (HPRD) [PMID 17255935]; NCOR1 (HPRD) [PMID 17255935]; NPM1 (BioGRID) [PMID 10611353]; NR1D1 (BioGRID/HPRD) [PMID 15190009, 25703721]; NR3C1 (IntAct/BioGRID) [PMID 20211142]; NRL (BioGRID) [PMID 25703721]; PML (BioGRID) [PMID 10611353]; POLR3D (IntAct/BioGRID) [PMID 20211142]; PPARG (IntAct/BioGRID) [PMID 20211142]; RARA (BioGRID/HPRD) [PMID 10611353]; RBBP4 (HPRD) [PMID 17255935]; RBBP7 (HPRD) [PMID 17255935].
NR2E3 interacts with RBFOX2 (IntAct/BioGRID) [PMID 20211142]; RBL1 (HPRD) [PMID 17255935]; RXRA (BioGRID) [PMID 10611353]; RXRB (HPRD) [PMID 10611353]; SIN3A (HPRD) [PMID 17255935]; SNAPC1 (IntAct/BioGRID) [PMID 20211142]; TBL3 (HPRD) [PMID 17255935]; TRAF2 (BIND) [PMID 10206649]; VDR (BioGRID) [PMID 15919092]; WDR5 (IntAct/BioGRID) [PMID 32296183]; ZNF232 (IntAct/BioGRID) [PMID 20211142].